GO term: regulation of mitochondrial ATP synthesis coupled electron transport
Species: Drosophila melanogaster
Database: Gene Ontology annotations
Description: Any process that modulates the frequency, rate or extent of mitochondrial ATP synthesis coupled electron transport.
Identifier: GO:1905446
Parent terms: is a regulation of generation of precursor metabolites and energy
Regulates: regulates mitochondrial ATP synthesis coupled electron transport
Child terms with annotated genes: negative regulation of mitochondrial ATP synthesis coupled electron transport (1); positive regulation of mitochondrial ATP synthesis coupled electron transport (3)
Aspect: biological process
Evidence codes: IGI genetic interaction

Genes annotated directly (1):
- dj-1beta (dj-1beta): involved in, IGI with DJ-1alpha PMID:20457924

Further genes annotated to more specific terms (4):
MAPk-Ak2 Chchd2 CG2076 Mics1
